Organism: Homo sapiens
Source: HGNC gene groups

Members (12):
AICDA, APOBEC1, APOBEC2, APOBEC3A, APOBEC3A_B, APOBEC3B, APOBEC3C, APOBEC3D, APOBEC3F, APOBEC3G, APOBEC3H, APOBEC4

Gene group: Apolipoprotein B mRNA editing enzyme catalytic subunits (APOBEC)
APOBEC ('apolipoprotein B mRNA editing enzyme, catalytic polypeptide-like') is a family of evolutionary conserved proteins.  A mechanism of generating protein diversity is mRNA editing. Members of this family are C-to-U editing enzymes. The N-terminal domain of APOBEC like proteins is the catalytic domain, while the C-terminal domain is a pseudocatalytic domain. More specifically, the catalytic domain is a zinc dependent cytidine deaminase domain and is essential for cytidine deamination. RNA editing by APOBEC-1 requires homodimerisation and this complex interacts with RNA binding proteins to form the editosome.
Identifier: HGNC group 406
